# Hypogammaglobulinemia

Organism: Homo sapiens
Source: DisGeNET, all sources
Class: Disease or Syndrome

Score 0.3 or more (17):
- CD19 (CD19 molecule)
- BTK (Bruton tyrosine kinase)
- CR2 (complement C3d receptor 2)
- CTLA4 (cytotoxic T-lymphocyte associated protein 4)
- IGHM (immunoglobulin heavy constant mu)
- BACH2 (BACH transcriptional regulator 2)
- CD79A (CD79a molecule)
- CD79B (CD79b molecule)
- CD81 (CD81 molecule)
- CD55 (CD55 molecule (Cromer blood group))
- IGLL1 (immunoglobulin lambda like polypeptide 1)
- TCF3 (transcription factor 3)
- SKIC3 (SKI3 subunit of superkiller complex)
- BLNK (B cell linker)
- ICOS (inducible T cell costimulator)
- LRRC8A (leucine rich repeat containing 8 VRAC subunit A)
- CDCA7 (cell division cycle associated 7)

Score below 0.1, mostly text-mined (59):
SH2D1A, LRBA, TNFRSF13B, APCS, CD40LG, XIAP, MS4A1, CD27, CD70, JAK3, NFKB2, PIK3R1, STAT3, TNFRSF11A, FOXP3, KRT20, ABO, ATM, C5, CD40, CHUK, EPO, FCER2, FCGR2A, GAST,
GRP, HLA-A, IGH, IL10, IL12RB1, ITK, NFKB1, PNP, OAS1, PAX9, PIK3CD, POMC, RAG2, RBMS1, CXCL12, SFTPB, SLAMF1, SERPINA7, NKX2-1, TP53, MOGS, CXCR4, KMT2D, AGPS, TNFSF13,
KMT2B, ICOSLG, SLC17A5, IGHV3OR16-7, IGHV3-69-1, NBAS, DNAJC17, LOC102723407, LOC102724971

UMLS: C0086438
